Organism: Macaca mulatta
Source: Gene Ontology annotations
Aspect: molecular function
Evidence codes: IBA biological aspect of ancestor; IEA electronic annotation

Genes annotated directly (1):
- GJA5 (gap junction protein alpha 5): enables, IBA; IEA

GO term: gap junction channel activity involved in atrial cardiac muscle cell-AV node cell electrical coupling
A wide pore channel activity that enables a direct cytoplasmic connection from an atrial cardiomyocyte to an AV node cell. The gap junction passes electrical signals between the cells contributing to cardiac conduction.
Identifier: GO:0086076
Synonyms: gap junction channel activity involved in atrial cardiomyocyte-atrioventricular node cell electrical coupling
Parent terms: is a gap junction channel activity involved in cardiac conduction electrical coupling
